Organism: Rattus norvegicus
Source: Rat Genome Database disease ontology annotations
Evidence codes: ISO sequence orthology

Genes annotated directly (1):
- Agl (amylo-alpha-1,6-glucosidase and 4-alpha-glucanotransferase): ISO from ClinVar PMID:10655153

Disease: Glycogen Storage Disease IIIA
Identifier: DOID:9000150
Synonyms: GSD IIIA
Parent terms: is a glycogen storage disease III
